Organism: Homo sapiens
Source: Harmonizome dataset Pathway Commons Protein-Protein Interactions
Set type: interacting protein
Association: protein-protein associations from low-throughput or high-throughput protein-protein interaction data
Measurement: association by data aggregation

Genes (175):
EXOC6, SORBS3, HPX, AP1M1, CFH, DYRK1A, APOC1, DMD, APOA1, FNTA, CHKB, DYNLL2, GSN, ABCD3, F2, ITGB5, BMAL1, APOC3, FAM53C, DYNLL1, TSC22D1, GRAP2, TRAPPC11, ZNF232, SCAF1,
ETF1, SLA2, APOA4, KRT9, PPP1R3F, TIAM1, RNF169, TLN2, SPATA31A7, SERPING1, CFB, KRT16, AP4E1, ENAH, SACS, ST13, GCN1, OR2T6, DGKG, PLAG1, OR3A2, PHC3, C4A, DICER1, DERL1,
PDZRN4, PALB2, CDC45, LAT, FAM117A, CROT, GABBR1, IGKC, AHSG, HP, IGDCC4, GARIN5B, PEG3, ALB, SIPA1L2, SETX, PPBP, USP11, SKI, PRSS3, TECR, FNTB, CAMTA1, KAT8, OR8D2,
FOXK1, RLF, KCNMA1, PLA2G4F, KRT1, PRKAR1A, EP300, GFAP, CDKN2A, FGA, SLC1A5, PCED1B, KRT14, RYR2, DDB1, CEP44, PRSS3P2, AMPD3, SPAST, KRT6A, KRT10, SCN5A, KRT5, FAM117B, IGHG1,
APOE, YWHAE, TTPAL, KRT13, YWHAZ, APOC2, THRAP3, TROAP, SIPA1L3, MIA2, RANBP3, LZTS2, RB1, NPHS1, ADRA1B, EP400, JARID2, ITGA2, CRB1, PCDH1, AKAP11, F7, SH3BP5, CCNA2, CREBBP,
RESF1, SLC35F6, WNK1, OBSL1, ZNF292, RBL2, KLK3, TTN, MSL3, DCAF7, NCOA3, CNOT1, DYRK1B, HBA2, NLRC4, CFD, CDCP1, QTRT2, PTGES3, CST3, MYLK3, RANBP2, APOA2, ITIH1, MYL4,
GLCCI1, DCD, LDB3, WDR6, TTR, GJC2, ATM, CTBP2, SLC9A8, PF4V1, ATAD3B, SLC25A13, SGO2, PDE4B, CABLES1, ZNF516, CCDC8, KRT6B, CLCA2, PRKACA, AGA, SIPA1L1, RBL1, FN1, CACNA1I

Gene list: KIAA0232
KIAA0232.  (NCBI Entrez Gene Database, 9778)
Link: http://www.ncbi.nlm.nih.gov/gene/9778
